Organism: Xenopus laevis
Source: Alliance of Genome Resources disease annotations
Evidence codes: IEA electronic annotation

Associated genes (2):
- atp1a3.S (ATPase, Na+/K+ transporting, alpha 3 polypeptide S homeolog): implicated via orthology, IEA based on ATP1A3 (Hsa)
- atp1a3.L (ATPase, Na+/K+ transporting, alpha 3 polypeptide L homeolog): implicated via orthology, IEA based on ATP1A3 (Hsa)

Disease: developmental and epileptic encephalopathy 99
A developmental and epileptic encephalopathy characterized by onset of seizures in early childhood that has material basis in heterozygous mutation in the ATP1A3 gene on chromosome 19q13.
Identifier: DOID:0070385
Synonyms: DEE99; early infantile epileptic encephalopathy 99
Parent terms: is a autosomal dominant disease; is a developmental and epileptic encephalopathy
